lysosome
Arabidopsis thaliana, Gene Ontology annotations

A small lytic vacuole that has cell cycle-independent morphology found in most animal cells and that contains a variety of hydrolases, most of which have their maximal activities in the pH range 5-6. The contained enzymes display latency if properly isolated. About 40 different lysosomal hydrolases are known and lysosomes have a great variety of morphologies and functions.

Identifier: GO:0005764
Parent terms: is a lytic vacuole
Child terms with annotated genes: lysosomal membrane (12); secondary lysosome (1)
Aspect: cellular component
Evidence codes: IBA biological aspect of ancestor; IEA electronic annotation; ISS sequence or structural similarity

Genes annotated directly (4):
- AT2G20790 (clathrin adaptor complexes medium subunit family protein): is active in, IBA
- AT4G01040 (Glycosyl hydrolase superfamily protein): located in, IEA
- FCLY (farnesylcysteine lyase): located in, ISS; IEA
- GILT (Gamma interferon responsive lysosomal thiol (GILT) reductase family protein): located in, ISS; IEA

Further genes annotated to more specific terms (13):
FIP1, AT2G39170, GUS1, GUS3, ARLA1A, ARLA1C, AT5G64500, AT5G40670, ARLA1B, ARLA1D, GUS2, AT1G29800, AT5G65687
